Gene set: DG(20:2(11Z,14Z)/18:4(6Z,9Z,12Z,15Z)/0:0)
Species: Homo sapiens
Database: Harmonizome dataset HMDB Metabolites of Enzymes
Link: http://www.hmdb.ca/metabolites/HMDB07425
Set type: metabolite
Association: protein-metabolite associations by manual literature curation
Measurement: association by literature curation

Genes (120):
- CHN2 (chimerin 2)
- DGKZ (diacylglycerol kinase zeta)
- PRKD2 (protein kinase D2)
- AWAT1 (acyl-CoA wax alcohol acyltransferase 1)
- MOGAT1 (monoacylglycerol O-acyltransferase 1)
- KSR1 (kinase suppressor of ras 1)
- STAC (SH3 and cysteine rich domain)
- ARHGAP45 (Rho GTPase activating protein 45)
- PNPLA4 (patatin like domain 4, phospholipase and triacylglycerol lipase)
- CHPT1 (choline phosphotransferase 1)
- AKAP13 (A-kinase anchoring protein 13)
- LPL (lipoprotein lipase)
- SGMS1 (sphingomyelin synthase 1)
- MOGAT3 (monoacylglycerol O-acyltransferase 3)
- CDC42BPG (CDC42 binding protein kinase gamma)
- VAV1 (vav guanine nucleotide exchange factor 1)
- LIPG (lipase G, endothelial type)
- RASGRP1 (RAS guanyl releasing protein 1)
- LIPE (lipase E, hormone sensitive type)
- PRKCZ (protein kinase C zeta)
- DGKQ (diacylglycerol kinase theta)
- DGAT2L6 (diacylglycerol O-acyltransferase 2 like 6)
- CEL (carboxyl ester lipase)
- VAV3 (vav guanine nucleotide exchange factor 3)
- PNPLA3 (patatin like domain 3, 1-acylglycerol-3-phosphate O-acyltransferase)
- PRKCB (protein kinase C beta)
- PLEKHM3 (pleckstrin homology domain containing M3)
- DGAT2 (diacylglycerol O-acyltransferase 2)
- UNC13A (unc-13 homolog A)
- PGS1 (phosphatidylglycerophosphate synthase 1)
- SNTG1 (syntrophin gamma 1)
- PDZD8 (PDZ domain containing 8)
- PNPLA2 (patatin like domain 2, triacylglycerol lipase)
- DGKG (diacylglycerol kinase gamma)
- PLCE1 (phospholipase C epsilon 1)
- AWAT2 (acyl-CoA wax alcohol acyltransferase 2)
- DGKD (diacylglycerol kinase delta)
- ARHGAP29 (Rho GTPase activating protein 29)
- PLCZ1 (phospholipase C zeta 1)
- DGKE (diacylglycerol kinase epsilon)
- DGKA (diacylglycerol kinase alpha)
- STAC2 (SH3 and cysteine rich domain 2)
- RASGRP3 (RAS guanyl releasing protein 3)
- ARAF (A-Raf proto-oncogene, serine/threonine kinase)
- CDS2 (CDP-diacylglycerol synthase 2)
- RASSF5 (Ras association domain family member 5)
- RAF1 (Raf-1 proto-oncogene, serine/threonine kinase)
- KSR2 (kinase suppressor of ras 2)
- PLCG1 (phospholipase C gamma 1)
- LIPC (lipase C, hepatic type)
- DAGLA (diacylglycerol lipase alpha)
- PRKCG (protein kinase C gamma)
- PNLIPRP3 (pancreatic lipase related protein 3)
- PLPP3 (phospholipid phosphatase 3)
- DGKH (diacylglycerol kinase eta)
- AGK (acylglycerol kinase)
- TRPC6 (transient receptor potential cation channel subfamily C member 6)
- PRKCA (protein kinase C alpha)
- STAC3 (SH3 and cysteine rich domain 3)
- PLPP2 (phospholipid phosphatase 2)
- UNC13C (unc-13 homolog C)
- ARHGEF2 (Rho/Rac guanine nucleotide exchange factor 2)
- PRKCD (protein kinase C delta)
- TNS2 (tensin 2)
- PLCG2 (phospholipase C gamma 2)
- PLCB3 (phospholipase C beta 3)
- PRKD1 (protein kinase D1)
- DEF8 (differentially expressed in FDCP 8 homolog)
- GAL3ST1 (galactose-3-O-sulfotransferase 1)
- CDIPT (CDP-diacylglycerol--inositol 3-phosphatidyltransferase)
- TRPC3 (transient receptor potential cation channel subfamily C member 3)
- UNC13B (unc-13 homolog B)
- DGKK (diacylglycerol kinase kappa)
- PLCB1 (phospholipase C beta 1)
- PLCD4 (phospholipase C delta 4)
- PLCD1 (phospholipase C delta 1)
- RASGRP4 (RAS guanyl releasing protein 4)
- PLCD3 (phospholipase C delta 3)
- BRAF (B-Raf proto-oncogene, serine/threonine kinase)
- PLPP1 (phospholipid phosphatase 1)
- PRKCE (protein kinase C epsilon)
- MYO9A (myosin IXA)
- PNLIP (pancreatic lipase)
- PRKCQ (protein kinase C theta)
- CDC42BPB (CDC42 binding protein kinase beta)
- DGKB (diacylglycerol kinase beta)
- PRKD3 (protein kinase D3)
- PLEKHM1 (pleckstrin homology and RUN domain containing M1)
- RACGAP1 (Rac GTPase activating protein 1)
- CIT (citron rho-interacting serine/threonine kinase)
- PNLIPRP2 (pancreatic lipase related protein 2 (gene/pseudogene))
- MOGAT2 (monoacylglycerol O-acyltransferase 2)
- RASSF1 (Ras association domain family member 1)
- MYO9B (myosin IXB)
- RASGRP2 (RAS guanyl releasing protein 2)
- CDS1 (CDP-diacylglycerol synthase 1)
- PLCB4 (phospholipase C beta 4)
- PLCB2 (phospholipase C beta 2)
- TRPC7 (transient receptor potential cation channel subfamily C member 7)
- PITPNM1 (phosphatidylinositol transfer protein membrane associated 1)
- ARHGEF28 (Rho guanine nucleotide exchange factor 28)
- RAPGEF2 (Rap guanine nucleotide exchange factor 2)
- VAV2 (vav guanine nucleotide exchange factor 2)
- PCYT1A (phosphate cytidylyltransferase 1A, choline)
- PRKCI (protein kinase C iota)
- PLEKHM1P1 (pleckstrin homology and RUN domain containing M1 pseudogene 1)
- CDC42BPA (CDC42 binding protein kinase alpha)
- SGMS2 (sphingomyelin synthase 2)
- ROCK1 (Rho associated coiled-coil containing protein kinase 1)
- DAGLB (diacylglycerol lipase beta)
- PLCH1 (phospholipase C eta 1)
- PLCH2 (phospholipase C eta 2)
- ROCK2 (Rho associated coiled-coil containing protein kinase 2)
- GMIP (GEM interacting protein)
- DGAT1 (diacylglycerol O-acyltransferase 1)
- PNLIPRP1 (pancreatic lipase related protein 1)
- DGKI (diacylglycerol kinase iota)
- PRKCH (protein kinase C eta)
- LIPF (lipase F, gastric type)
- CHN1 (chimerin 1)
